norepinephrine:sodium symporter activity
Rattus norvegicus, Gene Ontology annotations

Enables the transfer of a solute or solutes from one side of a membrane to the other according to the reaction: norepinephrine(out) + Na+(out) + Cl-(out) = norepinephrine(in) + Na+(in) + Cl-(in).

Identifier: GO:0005334
Synonyms: levarterenol transporter activity; noradrenaline transporter activity; norepinephrine transmembrane transporter activity; norepinephrine:sodium:chloride symporter activity; sodium/norepinephrine symporter activity
Parent terms: is a monoamine transmembrane transporter activity; is a sodium:chloride symporter activity
Aspect: molecular function
Evidence codes: IBA biological aspect of ancestor; IDA direct assay; IEA electronic annotation; ISO sequence orthology

Genes annotated directly (3):
- Slc22a1 (solute carrier family 22 member 1): enables, IDA PMID:9776363
- Slc6a2 (solute carrier family 6 member 2): enables, IDA PMID:10196144; IBA; IEA; ISO
- Slc6a3 (solute carrier family 6 member 3): enables, IDA PMID:8125921
